# glycosylceramide flippase activity

Organism: Gallus gallus
Source: Gene Ontology annotations
Aspect: molecular function
Evidence codes: IEA electronic annotation

Catalysis of the movement of glycosylceramide from the exoplasmic to the cytosolic leaflet of a membrane, using energy from the hydrolysis of ATP. Glycosylceramides are ceramides containing a functional group derived from a sugar.

Genes annotated directly (3):
- ATP10A (ATPase phospholipid transporting 10A (putative)): enables, IEA
- ATP10B (ATPase phospholipid transporting 10B (putative)): enables, IEA
- ATP10D (ATPase phospholipid transporting 10D (putative)): enables, IEA

Identifier: GO:0140351
Synonyms: glycoceramide flippase activity; glycosylceramide flippase activity (exoplasmic to cytosolic leaflet)
Parent terms: is a sphingolipid intramembrane carrier activity; is a flippase activity
